Set: Heart Decompensation
Species: Homo sapiens
Database: Enrichr library DisGeNET
Set type: genes associated with a disease
Resource: https://www.disgenet.org

Genes (101):
- EDNRB (endothelin receptor type B)
- CFD (complement factor D)
- PEBP1 (phosphatidylethanolamine binding protein 1)
- GCG (glucagon)
- HSPB1 (heat shock protein family B (small) member 1)
- SOD1 (superoxide dismutase 1)
- SCD (stearoyl-CoA desaturase)
- GRK2 (G protein-coupled receptor kinase 2)
- PPP1R1A (protein phosphatase 1 regulatory inhibitor subunit 1A)
- CYBB (cytochrome b-245 beta chain)
- RETN (resistin)
- NPPA (natriuretic peptide A)
- CRP (C-reactive protein)
- NR3C2 (nuclear receptor subfamily 3 group C member 2)
- SIRT1 (sirtuin 1)
- NRIP1 (nuclear receptor interacting protein 1)
- APCS (amyloid P component, serum)
- HTR2B (5-hydroxytryptamine receptor 2B)
- ALB (albumin)
- PRL (prolactin)
- CSF3 (colony stimulating factor 3)
- VWF (von Willebrand factor)
- CS (citrate synthase)
- POMC (proopiomelanocortin)
- NRG1 (neuregulin 1)
- UCN2 (urocortin 2)
- PIK3CG (phosphatidylinositol-4,5-bisphosphate 3-kinase catalytic subunit gamma)
- PRKAR2B (protein kinase cAMP-dependent type II regulatory subunit beta)
- RAC1 (Rac family small GTPase 1)
- VEGFA (vascular endothelial growth factor A)
- GATM (glycine amidinotransferase)
- NOS3 (nitric oxide synthase 3)
- EDN1 (endothelin 1)
- ADIPOQ (adiponectin, C1Q and collagen domain containing)
- CSF2 (colony stimulating factor 2)
- TNNT2 (troponin T2, cardiac type)
- PLAT (plasminogen activator, tissue type)
- FBLN5 (fibulin 5)
- TNFRSF1A (TNF receptor superfamily member 1A)
- INS (insulin)
- PDPK1 (3-phosphoinositide dependent protein kinase 1)
- PON1 (paraoxonase 1)
- IL1B (interleukin 1 beta)
- ATP1A3 (ATPase Na+/K+ transporting subunit alpha 3)
- NOX4 (NADPH oxidase 4)
- GSK3B (glycogen synthase kinase 3 beta)
- GHRL (ghrelin and obestatin prepropeptide)
- PTH (parathyroid hormone)
- UCP1 (uncoupling protein 1)
- IL6 (interleukin 6)
- ATP2A1 (ATPase sarcoplasmic/endoplasmic reticulum Ca2+ transporting 1)
- PPARGC1A (PPARG coactivator 1 alpha)
- AVP (arginine vasopressin)
- SLC9A1 (solute carrier family 9 member A1)
- OLR1 (oxidized low density lipoprotein receptor 1)
- ATP2A2 (ATPase sarcoplasmic/endoplasmic reticulum Ca2+ transporting 2)
- PCK1 (phosphoenolpyruvate carboxykinase 1)
- SOD3 (superoxide dismutase 3)
- AGT (angiotensinogen)
- ACLY (ATP citrate lyase)
- NPR1 (natriuretic peptide receptor 1)
- EDNRA (endothelin receptor type A)
- PTGS2 (prostaglandin-endoperoxide synthase 2)
- XDH (xanthine dehydrogenase)
- PPARG (peroxisome proliferator activated receptor gamma)
- IFNG (interferon gamma)
- NOS2 (nitric oxide synthase 2)
- APOC1 (apolipoprotein C1)
- GDF15 (growth differentiation factor 15)
- ELOVL6 (ELOVL fatty acid elongase 6)
- NOX1 (NADPH oxidase 1)
- MSTN (myostatin)
- PTGS1 (prostaglandin-endoperoxide synthase 1)
- CCN2 (cellular communication network factor 2)
- ADRA2C (adrenoceptor alpha 2C)
- REN (renin)
- RBP4 (retinol binding protein 4)
- KAT8 (lysine acetyltransferase 8)
- ADRB1 (adrenoceptor beta 1)
- EPHX2 (epoxide hydrolase 2)
- TNF (tumor necrosis factor)
- CAT (catalase)
- ACE (angiotensin I converting enzyme)
- NFE2L2 (NFE2 like bZIP transcription factor 2)
- HIF1A (hypoxia inducible factor 1 subunit alpha)
- TP53 (tumor protein p53)
- SERPINE1 (serpin family E member 1)
- HMOX1 (heme oxygenase 1)
- ADRB3 (adrenoceptor beta 3)
- NPPB (natriuretic peptide B)
- SOD2 (superoxide dismutase 2)
- MAP2K7 (mitogen-activated protein kinase kinase 7)
- TUBB (tubulin beta class I)
- AGTR1 (angiotensin II receptor type 1)
- ITGB1 (integrin subunit beta 1)
- ACACA (acetyl-CoA carboxylase alpha)
- CIDEA (cell death inducing DFFA like effector a)
- GPX4 (glutathione peroxidase 4)
- CXCL2 (C-X-C motif chemokine ligand 2)
- FASN (fatty acid synthase)
- AVPR2 (arginine vasopressin receptor 2)
